Organism: Homo sapiens
Source: DrugCentral

Targets (4):
- MAOA (monoamine oxidase A): pKi 5.04; enzyme
- ADRA2B (adrenoceptor alpha 2B): pKi 6.764; gpcr
- ADRA2A (adrenoceptor alpha 2A): pKi 6.171; gpcr
- MAOB (monoamine oxidase B): inhibitor; mechanism of action; pKi 7.26; enzyme

Compound: selegiline
